GO term: isoleucyl-tRNA aminoacylation
Species: Dictyostelium discoideum
Database: Gene Ontology annotations
Description: The process of coupling isoleucine to isoleucyl-tRNA, catalyzed by isoleucyl-tRNA synthetase. The isoleucyl-tRNA synthetase is a class-I synthetase. The activated amino acid is transferred to the 2'-OH group of a isoleucine-accetping tRNA. The 2'-O-aminoacyl-tRNA will ultimately migrate to the 3' position via transesterification.
Identifier: GO:0006428
Parent terms: is a tRNA aminoacylation for protein translation
Aspect: biological process
Evidence codes: IBA biological aspect of ancestor; IEA electronic annotation

Genes annotated directly (2):
- ileS (isoleucine-tRNA ligase): involved in, IEA; IBA
- mileS (isoleucine-tRNA ligase): involved in, IEA; IBA
